Structure: dorsal root ganglion (part 8 of 8)
Species: Mus musculus
Database: Alliance of Genome Resources curated wild-type expression
Identifier: EMAPA:16668
Parent terms: is a spinal ganglion
Child terms with annotated genes: tail dorsal root ganglion (70); cervical dorsal root ganglion (7); thoracic dorsal root ganglion (14); lumbar dorsal root ganglion (42); sacral dorsal root ganglion (1)
Aspect: anatomical structure

Genes expressed here, continued:
- Syt11: (TS22, RNA in situ) PMID:14681479
- Syt13: (TS23, RNA in situ) PMID:21267068; (TS22, RNA in situ) PMID:14681479
- Syt16: (TS23, RNA in situ) PMID:21267068
- Syt2: (TS22, RNA in situ) PMID:14681479; (TS23, RNA in situ) PMID:21267068
- Syt4: (TS22, RNA in situ) PMID:14681479
- Syt5: (TS23, RNA in situ) PMID:21267068; (TS22, RNA in situ) PMID:14681479
- Syt6: (TS22, RNA in situ) PMID:14681479; (TS22, RNA in situ) PMID:17953485
- Syt7: (TS22, RNA in situ) PMID:14681479
- Syt9: (TS23, RNA in situ) PMID:21267068
- Tab2: (TS22, RNA in situ) PMID:14681479
- Tac1 (tachykinin 1): (TS26, immunohistochemistry) PMID:8876243; (TS28, immunohistochemistry) PMID:7541320; 3 more
- Tacc1: (TS20, immunohistochemistry) PMID:16496324; (TS21, immunohistochemistry) PMID:16496324; 1 more
- Tacc2: (TS27, RNA in situ) PMID:15618518; (TS21, RNA in situ) PMID:15618518
- Taco1: (TS23, RNA in situ) PMID:21267068
- Taf1: (TS27, RNA in situ) PMID:15618518; (TS21, RNA in situ) PMID:15618518
- Taf10 (TATA-box binding protein associated factor 10): (TS20, RNA in situ) PMID:12773572
- Taf3: (TS22, RNA in situ) PMID:14681479; (TS23, RNA in situ) PMID:21267068
- Tafa1: (TS28, knock-in reporter) PMID:32123192
- Tafa4: (TS23, RNA in situ) PMID:21267068
- Tafa5: (TS23, RNA in situ) PMID:21267068
- Tagln3: (TS23, RNA in situ) PMID:21267068
- Taldo1: (TS22, RNA in situ) PMID:14681479
- Taok1 (TAO kinase 1): (TS23, RNA in situ) PMID:21267068
- Tap1: (TS23, RNA in situ) PMID:21267068
- Tapbp (TAP binding protein): (TS23, RNA in situ) PMID:21267068
- Tardbp: (TS20, knock-in reporter) PMID:20040602
- Tars3: (TS22, RNA in situ) PMID:14681479
- Tas2r143 (taste receptor, type 2, member 143): (TS23, RNA in situ) PMID:21267068
- Tbc1d19: (TS23, RNA in situ) PMID:21267068
- Tbc1d24: (TS23, RNA in situ) PMID:21267068
- Tbc1d7: (TS23, RNA in situ) PMID:21267068
- Tbc1d8: (TS23, RNA in situ) PMID:21267068
- Tbce (tubulin-specific chaperone E): (TS23, RNA in situ) PMID:21267068
- Tbk1: (TS22, RNA in situ) PMID:14681479
- Tbpl1 (TATA box binding protein-like 1): (TS23, RNA in situ) PMID:21267068
- Tbx2: (TS21, RNA in situ) PMID:15618518; (TS20, RNA in situ) PMID:8853987
- Tbx21: (TS21, RNA in situ) PMID:15618518
- Tbx3: (TS20, RNA in situ) PMID:8853987
- Tbx4: (TS21, RNA in situ) PMID:15618518; (TS27, RNA in situ) PMID:15618518
- Tbx5 (T-box 5): (TS23, RNA in situ) PMID:21267068; (TS21, RNA in situ) PMID:15618518
- Tcaf1: (TS23, RNA in situ) PMID:21267068
- Tcaf2 (TRPM8 channel-associated factor 2): (TS23, RNA in situ) PMID:21267068
- Tcea1: (TS27, RNA in situ) PMID:15618518
- Tceal1: (TS21, RNA in situ) PMID:33100228
- Tceal3: (TS21, RNA in situ) PMID:33100228
- Tceal5: (TS21, RNA in situ) PMID:33100228
- Tceal8: (TS21, RNA in situ) PMID:33100228
- Tcerg1l: (TS23, RNA in situ) PMID:21267068
- Tcf20: (TS21, RNA in situ) PMID:15618518; (TS27, RNA in situ) PMID:15618518
- Tcf25: (TS23, RNA in situ) PMID:21267068; (TS22, RNA in situ) PMID:12107429
- Tcf7: (TS27, RNA in situ) PMID:15618518
- Tcf7l1: (TS27, RNA in situ) PMID:15618518; (TS22, RNA in situ) PMID:14681479
- Tcf7l2: (TS22, RNA in situ) PMID:14681479; (TS22, RNA in situ) PMID:17953485
- Tcp11l2: (TS23, RNA in situ) PMID:21267068
- Tcta: (TS23, RNA in situ) PMID:21267068
- Tecpr1 (tectonin beta-propeller repeat containing 1): (TS22, RNA in situ) PMID:17953485
- Tecr: (TS23, RNA in situ) PMID:21267068; (TS22, RNA in situ) PMID:14681479
- Tenm1: (TS22, RNA in situ) PMID:14681479; (TS20, RT-PCR) PMID:27720483; 1 more
- Tenm2: (TS22, RNA in situ) PMID:17953485; (TS22, RNA in situ) PMID:14681479
- Tenm3: (TS22, RNA in situ) PMID:14681479; (TS22, RNA in situ) PMID:42105753
- Tert: (TS28, western) PMID:31597725; (TS27, western) PMID:31597725; 2 more
- Tes: (TS23, RNA in situ) PMID:21267068
- Tesk2: (TS22, RNA in situ) PMID:14681479
- Tex2: (TS23, RNA in situ) PMID:21267068
- Tfap2a: (TS21, RNA in situ) PMID:15618518; (TS21, RNA in situ) PMID:7555706; 14 more
- Tfap2b: (TS21, RNA in situ) PMID:15618518; (TS21, RNA in situ) PMID:7555706; 1 more
- Tfap2d: (TS21, RNA in situ) PMID:15618518
- Tfap4: (TS21, RNA in situ) PMID:15618518
- Tfdp1: (TS27, RNA in situ) PMID:15618518; (TS20, RNA in situ) PMID:9376316; 1 more
- Tfdp2: (TS19, RNA in situ) PMID:20059953; (TS15, RNA in situ) PMID:20059953; 1 more
- Tfeb: (TS21, RNA in situ) PMID:15618518; (TS27, RNA in situ) PMID:15618518
- Tff1: (TS17, RNA in situ) PMID:12466854
- Tfg (Trk-fused gene): (TS18, RNA in situ) PMID:10092511
- Tfip11: (TS23, RNA in situ) PMID:21267068
- Tgfb1: (TS24, immunohistochemistry) PMID:9724050; (TS19, immunohistochemistry) PMID:9724050; 5 more
- Tgfbi: (TS20, RNA in situ) PMID:10913330; (TS21, RNA in situ) PMID:10913330
- Tgfbr1: (TS20, immunohistochemistry) PMID:9879710; (TS20, RNA in situ) PMID:9879710; 8 more
- Tgfbr2: (TS24, immunohistochemistry) PMID:9879710; (TS19, immunohistochemistry) PMID:9879710; 6 more
- Tgif2 (TGFB-induced factor homeobox 2): (TS20, RNA in situ) PMID:15749073; (TS23, RNA in situ) PMID:15749073
- Tgm3: (TS22, RNA in situ) PMID:14681479
- Tgoln1: (TS28, immunohistochemistry) PMID:19838196
- Tgtp1: (TS22, RNA in situ) PMID:14681479
- Tgtp2: (TS22, RNA in situ) PMID:14681479
- Th: (TS28, immunohistochemistry) PMID:7588260; (TS23, RNA in situ) PMID:21267068; 3 more
- Them4: (TS23, RNA in situ) PMID:21267068
- Thra: (TS21, RNA in situ) PMID:15618518; (TS27, RNA in situ) PMID:15618518; 1 more
- Thsd7a: (TS23, RNA in situ) PMID:21267068
- Thsd7b: (TS20, RNA in situ) PMID:16139508; (TS21, RT-PCR) PMID:16139508; 2 more
- Thtpa: (TS22, RNA in situ) PMID:14681479
- Thy1: (TS24, RNA in situ) PMID:15226823
- Timcc: (TS23, RNA in situ) PMID:21267068
- Timp2: (TS25, RNA in situ) PMID:9325265
- Tjp1: (TS23, RNA in situ) PMID:21267068
- Tk1: (TS22, RNA in situ) PMID:14681479
- Tkt: (TS22, RNA in situ) PMID:14681479
- Tlcd3b: (TS23, RNA in situ) PMID:21267068
- Tle1: (TS23, RNA in situ) PMID:21267068; (TS22, immunohistochemistry) PMID:9572356; 3 more
- Tle3 (transducin-like enhancer of split 3): (TS20, RNA in situ) PMID:8989517; (TS24, RNA in situ) PMID:8645603; 2 more
- Tle4: (TS24, immunohistochemistry) PMID:9572356; (TS23, RNA in situ) PMID:21267068; 3 more
- Tle5: (TS22, RNA in situ) PMID:14681479
- Tln2: (TS23, RNA in situ) PMID:21267068
- Tlx1: (TS21, RNA in situ) PMID:15618518
- Tlx2 (T cell leukemia, homeobox 2): (TS23, RNA in situ) PMID:21267068; (TS19, RNA in situ) PMID:9738002; 4 more
- Tlx3: (TS22, immunohistochemistry) PMID:33996801; (TS27, RNA in situ) PMID:15618518; 5 more
- Tm7sf2: (TS22, RNA in situ) PMID:14681479
- Tmcc1: (TS24, RNA in situ) PMID:15953540; (TS20, RNA in situ) PMID:15953540
- Tmeff1 (transmembrane protein with EGF-like and two follistatin-like domains 1): (TS22, RNA in situ) PMID:14681479; (TS23, RNA in situ) PMID:11025219
- Tmeff2: (TS23, RNA in situ) PMID:21267068; (TS28, knock-in reporter) PMID:22828515
- Tmem120a: (TS23, RNA in situ) PMID:21267068
- Tmem130: (TS23, RNA in situ) PMID:21267068
- Tmem131l: (TS22, RNA in situ) PMID:17953485; (TS22, RNA in situ) PMID:14681479
- Tmem132a: (TS17, RNA in situ) PMID:35690356; (TS23, RNA in situ) PMID:21267068
- Tmem132e: (TS17, RNA in situ) PMID:35690356
- Tmem145: (TS23, RNA in situ) PMID:21267068
- Tmem14c: (TS23, RNA in situ) PMID:21267068
- Tmem150c: (TS23, RNA in situ) PMID:21267068
- Tmem176a (transmembrane protein 176A): (TS23, RNA in situ) PMID:21267068
- Tmem176b: (TS22, RNA in situ) PMID:14681479; (TS23, RNA in situ) PMID:21267068
- Tmem178b: (TS20, RNA in situ) PMID:19243017
- Tmem179: (TS23, RNA in situ) PMID:21267068
- Tmem184c (transmembrane protein 184C): (TS23, RNA in situ) PMID:21267068
- Tmem245: (TS23, RNA in situ) PMID:21267068
- Tmem254: (TS23, RNA in situ) PMID:21267068
- Tmem33: (TS23, RNA in situ) PMID:21267068
- Tmem35a (transmembrane protein 35A): (TS23, RNA in situ) PMID:21267068
- Tmem44: (TS23, RNA in situ) PMID:21267068
- Tmem45b: (TS23, RNA in situ) PMID:21267068
- Tmem50b: (TS23, RNA in situ) PMID:21267068; (TS17, RNA in situ) PMID:12466854; 3 more
- Tmem63b: (TS23, RNA in situ) PMID:21267068
- Tmem94: (TS24, RNA in situ) PMID:15226823
- Tmod1 (tropomodulin 1): (TS23, RNA in situ) PMID:7851652
- Tmod2: (TS20, RNA in situ) PMID:19243017
- Tmod3: (TS22, RNA in situ) PMID:14681479
- Tmprss15: (TS22, RNA in situ) PMID:12466854
- Tmprss3: (TS17, RNA in situ) PMID:12466854; (TS22, RNA in situ) PMID:12466854
- Tmtc1 (transmembrane and tetratricopeptide repeat containing 1): (TS23, RNA in situ) PMID:21267068
- Tmtc2: (TS23, RNA in situ) PMID:21267068
- Tmub2: (TS23, RNA in situ) PMID:21267068
- Tmx2: (TS23, RNA in situ) PMID:21267068
- Tnc: (TS23, RNA in situ) PMID:21267068
- Tnfrsf12a: (TS27, northern) PMID:14573547; (TS23, northern) PMID:14573547
- Tnfrsf21: (TS23, RNA in situ) PMID:21267068
- Tnk2: (TS23, RNA in situ) PMID:21267068
- Tnks: (TS23, RNA in situ) PMID:21267068
- Tnni3: (TS22, RNA in situ) PMID:14681479
- Tnrc6a: (TS22, RNA in situ) PMID:14681479
- Tns4: (TS23, RNA in situ) PMID:21267068
- Tom1l1: (TS23, RNA in situ) PMID:21267068
- Tomm34: (TS23, RNA in situ) PMID:21267068
- Tomm6 (translocase of outer mitochondrial membrane 6): (TS21, RNA in situ) PMID:15618518
- Tomm70a: (TS22, RNA in situ) PMID:14681479
- Top2a: (TS22, RNA in situ) PMID:14681479
- Tox: (TS21, RNA in situ) PMID:15618518
- Tox3: (TS23, RNA in situ) PMID:21267068
- Tox4: (TS23, RNA in situ) PMID:21267068
- Tpd52: (TS23, RNA in situ) PMID:21267068
- Tpgs2: (TS23, RNA in situ) PMID:21267068
- Tpi1: (TS22, RNA in situ) PMID:17626619; (TS22, RNA in situ) PMID:14681479
- Tppp: (TS23, RNA in situ) PMID:21267068
- Tppp3: (TS23, RNA in situ) PMID:21267068
- Tprg1l: (TS23, RNA in situ) PMID:21267068
- Traf4: (TS21, RNA in situ) PMID:9507120; (TS20, RNA in situ) PMID:9507120; 1 more
- Trak1: (TS23, RNA in situ) PMID:21267068
- Trappc10: (TS22, RNA in situ) PMID:12466854; (TS22, RNA in situ) PMID:14681479; 1 more
- Trappc2 (trafficking protein particle complex 2): (TS23, RNA in situ) PMID:21267068
- Trappc3: (TS23, RNA in situ) PMID:21267068
- Trappc4: (TS23, RNA in situ) PMID:21267068
- Trappc6b: (TS23, RNA in situ) PMID:21267068
- Trarg1: (TS28, RNA in situ) PMID:17689857
- Treh (trehalase (brush-border membrane glycoprotein)): (TS22, RNA in situ) PMID:14681479
- Trib2: (TS22, knock-in reporter) PMID:18593568; (TS22, RNA in situ) PMID:14681479
- Trim13: (TS27, RNA in situ) PMID:15618518
- Trim2: (TS27, RNA in situ) PMID:15618518; (TS20, knock-in reporter) PMID:18687884; 1 more
- Trim25: (TS22, RNA in situ) PMID:14681479
- Trim28: (TS27, RNA in situ) PMID:15618518
- Trim35: (TS21, RNA in situ) PMID:15618518
- Trim36: (TS23, RNA in situ) PMID:21267068
- Trim37: (TS22, RNA in situ) PMID:11578880
- Trim62: (TS21, RNA in situ) PMID:15618518; (TS23, RNA in situ) PMID:21267068
- Trim67: (TS28, western) PMID:29911180
- Trim71: (TS17, RNA in situ) PMID:16247770
- Trim9 (tripartite motif-containing 9): (TS23, RNA in situ) PMID:11960705; (TS15, RNA in situ) PMID:11960705; 4 more
- Trio: (TS23, RNA in situ) PMID:21267068
- Trip4: (TS25, RNA in situ) PMID:26924529
- Trit1: (TS22, RNA in situ) PMID:14681479
- Trmt112: (TS24, RNA in situ) PMID:22685353; (TS21, RNA in situ) PMID:22685353
- Trnp1: (TS23, RNA in situ) PMID:21267068
- Trp53: (TS28, western) PMID:31597725; (TS22, western) PMID:31597725; 3 more
- Trp53bp1: (TS23, RNA in situ) PMID:21267068
- Trp53bp2: (TS22, RNA in situ) PMID:14681479
- Trp53i11: (TS23, RNA in situ) PMID:21267068
- Trp53inp2: (TS21, RNA in situ) PMID:17238154; (TS17, RNA in situ) PMID:17238154; 4 more
- Trpa1 (transient receptor potential cation channel, subfamily A, member 1): (TS28, immunohistochemistry) PMID:25369838; (TS28, RT-PCR) PMID:39349721; 2 more
- Trpc1: (TS27, RT-PCR) PMID:17480026; (TS27, RNA in situ) PMID:17480026; 5 more
- Trpc2: (TS22, RT-PCR) PMID:17480026; (TS27, RT-PCR) PMID:17480026; 5 more
- Trpc3: (TS26, RT-PCR) PMID:17480026; (TS28, RNA in situ) PMID:17480026; 5 more
- Trpc4: (TS26, RT-PCR) PMID:17480026; (TS22, RT-PCR) PMID:17480026; 3 more
- Trpc5 (transient receptor potential cation channel, subfamily C, member 5): (TS27, RT-PCR) PMID:17480026; (TS20, RT-PCR) PMID:17480026; 3 more
- Trpc6: (TS22, RT-PCR) PMID:17480026; (TS27, RT-PCR) PMID:17480026; 3 more
- Trpc7: (TS28, RT-PCR) PMID:17480026; (TS22, RT-PCR) PMID:17480026; 3 more
- Trpm2: (TS26, RT-PCR) PMID:19850157; (TS27, RT-PCR) PMID:19850157; 6 more
- Trpm3: (TS27, RT-PCR) PMID:19850157; (TS20, RT-PCR) PMID:19850157; 4 more
- Trpm4: (TS27, RT-PCR) PMID:19850157; (TS26, RT-PCR) PMID:19850157; 3 more
- Trpm5: (TS26, RT-PCR) PMID:19850157; (TS28, RT-PCR) PMID:19850157; 3 more
- Trpm6: (TS22, RT-PCR) PMID:19850157; (TS20, RT-PCR) PMID:19850157; 3 more
- Trpm7: (TS27, RT-PCR) PMID:19850157; (TS26, RT-PCR) PMID:19850157; 3 more
- Trpm8: (TS27, RT-PCR) PMID:19850157; (TS22, RT-PCR) PMID:19850157; 9 more
- Trpv1: (TS23, RNA in situ) PMID:21267068; (TS28, RNA in situ) PMID:25369838; 11 more
- Trpv2: (TS28, RNA in situ) PMID:25369838; (TS23, RNA in situ) PMID:21267068
- Trrap: (TS23, RNA in situ) PMID:21267068
- Tsbp1: (TS23, RNA in situ) PMID:21267068
- Tsc22d1: (TS15, RNA in situ) PMID:10473130; (TS22, RNA in situ) PMID:14681479; 1 more
- Tsc22d3: (TS27, RNA in situ) PMID:15618518; (TS21, RNA in situ) PMID:15618518
- Tsc22d4: (TS20, RNA in situ) PMID:11707329
- Tsg101: (TS23, RNA in situ) PMID:21267068
- Tshz3: (TS23, RNA in situ) PMID:21267068
- Tspan13: (TS23, RNA in situ) PMID:21267068
- Tspan17 (tetraspanin 17): (TS23, RNA in situ) PMID:21267068
- Tspan32: (TS23, RNA in situ) PMID:21267068
- Tspan7 (tetraspanin 7): (TS23, RNA in situ) PMID:21267068
- Tspear: (TS17, RNA in situ) PMID:12466854
- Tspyl2: (TS22, immunohistochemistry) PMID:12619135; (TS24, immunohistochemistry) PMID:12619135; 5 more
- Tspyl4: (TS23, RNA in situ) PMID:21267068
- Tst: (TS22, RNA in situ) PMID:14681479
- Ttbk1: (TS23, RNA in situ) PMID:21267068
- Ttbk2: (TS23, RNA in situ) PMID:21267068
- Ttc19: (TS23, RNA in situ) PMID:21267068
- Ttc3 (tetratricopeptide repeat domain 3): (TS22, RNA in situ) PMID:12466854; (TS22, RNA in situ) PMID:10473140; 4 more
- Ttc33: (TS23, RNA in situ) PMID:21267068
- Ttc39c: (TS23, RNA in situ) PMID:21267068
- Ttc4: (TS23, RNA in situ) PMID:21267068
- Ttc41: (TS23, RNA in situ) PMID:21267068
- Ttc9b: (TS23, RNA in situ) PMID:21267068
- Ttl: (TS22, RNA in situ) PMID:14681479; (TS23, RNA in situ) PMID:21267068
- Ttr: (TS20, RNA in situ) PMID:19243017
- Ttyh1: (TS22, RNA in situ) PMID:17953485; (TS22, RNA in situ) PMID:14681479; 1 more
- Tub: (TS26, RNA in situ) PMID:9700199; (TS22, RNA in situ) PMID:9700199; 3 more
- Tuba1a: (TS24, RNA in situ) PMID:17584854
- Tuba3b: (TS23, RNA in situ) PMID:21267068
- Tuba8: (TS23, RNA in situ) PMID:21267068
- Tubb1: (TS20, RNA in situ) PMID:19243017
- Tubb3: (TS17, immunohistochemistry) PMID:7477377; (TS17, immunohistochemistry) PMID:30697732; 39 more
- Tubb4a (tubulin, beta 4A class IVA): (TS22, RNA in situ) PMID:14681479; (TS23, RNA in situ) PMID:21267068
- Tubb6: (TS23, RNA in situ) PMID:21267068
- Tubg1: (TS19, immunohistochemistry) PMID:18239929
- Tubg2: (TS19, immunohistochemistry) PMID:18239929; (TS23, RNA in situ) PMID:21267068
- Tulp4: (TS23, RNA in situ) PMID:21267068
- Tusc3: (TS23, RNA in situ) PMID:21267068; (TS22, RNA in situ) PMID:14681479
- Twf1: (TS22, RNA in situ) PMID:14681479
- Twist1: (TS21, RNA in situ) PMID:15618518
- Txlnb (taxilin beta): (TS23, RNA in situ) PMID:21267068
- Txnip: (TS22, RNA in situ) PMID:14681479
- Txnrd1: (TS22, RNA in situ) PMID:14681479; (TS23, RNA in situ) PMID:21267068
- U2af1: (TS17, RNA in situ) PMID:12466854; (TS22, RNA in situ) PMID:12466854
- Ubac1: (TS19, RNA in situ) PMID:26303204; (TS23, RNA in situ) PMID:21267068; 1 more
- Ubash3a: (TS22, RNA in situ) PMID:12466854
- Ubash3b: (TS24, RNA in situ) PMID:15226823; (TS23, RNA in situ) PMID:21267068
- Ube2d1: (TS23, RNA in situ) PMID:21267068
- Ube2dnl2: (TS23, RNA in situ) PMID:21267068
- Ube2e1 (ubiquitin-conjugating enzyme E2E 1): (TS23, RNA in situ) PMID:21267068
- Ube2g1: (TS23, RNA in situ) PMID:21267068
- Ube2g2: (TS17, RNA in situ) PMID:12466854; (TS22, RNA in situ) PMID:12466854; 1 more
- Ube2i: (TS20, RNA in situ) PMID:11025202
- Ube2j1: (TS23, RNA in situ) PMID:21267068
- Ube2k (ubiquitin-conjugating enzyme E2K): (TS22, RNA in situ) PMID:14681479
- Ube2ql1: (TS23, RNA in situ) PMID:21267068
- Ube3b: (TS22, RNA in situ) PMID:23200864; (TS22, RNA in situ) PMID:14681479
- Ube3c: (TS22, RNA in situ) PMID:14681479
- Ube4a (ubiquitination factor E4A): (TS23, RNA in situ) PMID:21267068
- Ube4b: (TS22, RNA in situ) PMID:14681479
- Ubr3: (TS23, RNA in situ) PMID:21267068
- Ubr4: (TS22, RNA in situ) PMID:14681479
- Ubr5: (TS23, RNA in situ) PMID:21267068
- Uchl1: (TS23, immunohistochemistry) PMID:17355878; (TS23, immunohistochemistry) PMID:7600671; 12 more
- Uchl4: (TS23, RNA in situ) PMID:21267068
- Uck1: (TS22, RNA in situ) PMID:14681479
- Uck2: (TS22, RNA in situ) PMID:14681479
- Ufsp1: (TS23, RNA in situ) PMID:21267068
- Ugt1a6a: (TS22, RNA in situ) PMID:14681479
- Ugt1a6b: (TS22, RNA in situ) PMID:14681479; (TS23, RNA in situ) PMID:21267068
- Ugt2b34: (TS22, RNA in situ) PMID:14681479
- Uhrf1: (TS21, RT-PCR) PMID:21425081
- Ulk1: (TS25, western) PMID:32414840
- Ulk2 (unc-51 like kinase 2): (TS22, RNA in situ) PMID:14681479
- Umodl1 (uromodulin-like 1): (TS17, RNA in situ) PMID:12466854
- Unc13a: (TS23, RNA in situ) PMID:21267068
- Unc5a: (TS20, RNA in situ) PMID:16510500
- Unc5b: (TS23, RNA in situ) PMID:21267068
- Unc5c: (TS20, RNA in situ) PMID:16510500
- Unkl: (TS23, RNA in situ) PMID:21267068
- Uox: (TS22, RNA in situ) PMID:14681479
- Uqcc1: (TS20, RNA in situ) PMID:11118897
- Uqcr10: (TS22, RNA in situ) PMID:14681479; (TS23, RNA in situ) PMID:21267068
- Uqcr11: (TS22, RNA in situ) PMID:14681479
- Uqcrb: (TS22, RNA in situ) PMID:14681479; (TS23, RNA in situ) PMID:21267068
- Uqcrc1 (ubiquinol-cytochrome c reductase core protein 1): (TS23, RNA in situ) PMID:21267068; (TS22, RNA in situ) PMID:14681479
- Uqcrq: (TS22, RNA in situ) PMID:14681479
- Urb1: (TS22, RNA in situ) PMID:12466854; (TS17, RNA in situ) PMID:12466854
- Urm1: (TS23, RNA in situ) PMID:21267068
- Urod: (TS22, RNA in situ) PMID:14681479
- Uros: (TS22, RNA in situ) PMID:14681479
- Usf1: (TS23, RNA in situ) PMID:21267068; (TS27, RNA in situ) PMID:15618518; 1 more
- Usf2: (TS21, RNA in situ) PMID:15618518
- Usp11: (TS23, RNA in situ) PMID:21267068
- Usp14: (TS23, RNA in situ) PMID:21267068
- Usp15: (TS23, RNA in situ) PMID:21267068
- Usp16: (TS17, RNA in situ) PMID:12466854; (TS22, RNA in situ) PMID:14681479
- Usp20 (ubiquitin specific peptidase 20): (TS23, RNA in situ) PMID:21267068
- Usp22: (TS20, knock-in reporter) PMID:30718289; (TS20, RNA in situ) PMID:16378762; 1 more
- Usp25: (TS17, RNA in situ) PMID:12466854; (TS23, RNA in situ) PMID:21267068
- Usp32: (TS23, RNA in situ) PMID:21267068
- Utrn: (TS20, RNA in situ) PMID:8589441; (TS20, RNA in situ) PMID:7987307; 3 more
- Vamp2: (TS22, RNA in situ) PMID:14681479
- Vangl1: (TS20, RNA in situ) PMID:16487141
- Vangl2: (TS24, immunohistochemistry) PMID:16962386; (TS17, immunohistochemistry) PMID:16962386
- Vapb: (TS23, RNA in situ) PMID:21267068
- Vash1 (vasohibin 1): (TS23, RNA in situ) PMID:21267068
- Vasn: (TS20, knock-in reporter) PMID:22426063; (TS22, knock-in reporter) PMID:22426063
- Vat1l: (TS23, RNA in situ) PMID:21267068
- Vav3: (TS23, RNA in situ) PMID:21267068
- Vax1: (TS27, RNA in situ) PMID:15618518
- Vdac2: (TS22, RNA in situ) PMID:14681479
- Vezt: (TS23, RNA in situ) PMID:21267068
- Vgll3: (TS21, RNA in situ) PMID:19118645; (TS20, RNA in situ) PMID:19118645
- Vill: (TS23, RNA in situ) PMID:21267068
- Vim (vimentin): (TS21, immunohistochemistry) PMID:11514563; (TS17, immunohistochemistry) PMID:11514563; 2 more
- Vit: (TS23, RNA in situ) PMID:21267068
- Vldlr (very low density lipoprotein receptor): (TS22, RNA in situ) PMID:14681479
- Vmn2r122: (TS16, RNA in situ) PMID:16326081
- Vmn2r129 (vomeronasal 2, receptor 129): (TS21, RT-PCR) PMID:16326081
- Vopp1: (TS23, RNA in situ) PMID:21267068
- Vps18: (TS22, RNA in situ) PMID:14681479
- Vps26b: (TS27, RNA in situ) PMID:15618518; (TS19, RNA in situ) PMID:16190980; 1 more
- Vps26c (VPS26 endosomal protein sorting factor C): (TS22, RNA in situ) PMID:14681479; (TS22, RNA in situ) PMID:12466854; 1 more
- Vps29: (TS23, RNA in situ) PMID:21267068
- Vps33a (VPS33A CORVET/HOPS core subunit): (TS23, RNA in situ) PMID:21267068
- Vps33b: (TS23, RNA in situ) PMID:21267068
- Vps72: (TS27, RNA in situ) PMID:15618518
- Vps8: (TS23, RNA in situ) PMID:21267068
- Vps9d1: (TS23, RNA in situ) PMID:21267068
- Vstm5: (TS23, RNA in situ) PMID:25826454; (TS23, RNA in situ) PMID:21267068
- Vti1b: (TS23, RNA in situ) PMID:21267068
- Vtn: (TS16, immunohistochemistry) PMID:19760599; (TS26, immunohistochemistry) PMID:19760599; 2 more
- Vwa5b2: (TS23, RNA in situ) PMID:21267068
- Wapl: (TS22, RNA in situ) PMID:14681479
- Wars1: (TS22, RNA in situ) PMID:14681479
- Wasf1: (TS23, RNA in situ) PMID:21267068
- Wasf3: (TS23, RNA in situ) PMID:21267068
- Washc5: (TS23, RNA in situ) PMID:21267068
- Wdfy3 (WD repeat and FYVE domain containing 3): (TS23, RNA in situ) PMID:21267068
- Wdr11 (WD repeat domain 11): (TS23, RNA in situ) PMID:21267068
- Wdr37: (TS23, RNA in situ) PMID:21267068
- Wdr4: (TS17, RNA in situ) PMID:12466854
- Wdr47: (TS23, RNA in situ) PMID:21267068
- Wdr7: (TS23, RNA in situ) PMID:21267068
- Wdr83: (TS20, immunohistochemistry) PMID:37509073
- Wif1: (TS22, RNA in situ) PMID:14681479; (TS24, RNA in situ) PMID:18586116; 2 more
- Wipi2 (WD repeat domain, phosphoinositide interacting 2): (TS23, RNA in situ) PMID:21267068
- Wls: (TS21, immunohistochemistry) PMID:20549736; (TS21, RNA in situ) PMID:20549736; 2 more
- Wnk1: (TS22, RNA in situ) PMID:14681479; (TS27, RNA in situ) PMID:23451271; 2 more
- Wnt10b (WNT family member 10B): (TS22, RNA in situ) PMID:14681479
- Wnt11: (TS19, RNA in situ) PMID:18364260
- Wnt5b: (TS23, RNA in situ) PMID:21267068
- Wnt6: (TS22, RNA in situ) PMID:14681479
- Wnt8a: (TS22, RNA in situ) PMID:14681479
- Wnt9b: (TS22, RNA in situ) PMID:14681479
- Wsb1: (TS23, RNA in situ) PMID:21267068
- Wt1: (TS22, RNA in situ) PMID:14681479
- Wtip: (TS22, RNA in situ) PMID:19785987
- Wwox: (TS27, immunohistochemistry) PMID:15026124; (TS24, immunohistochemistry) PMID:15026124; 5 more
- Xkr6: (TS23, RNA in situ) PMID:21267068
- Xlr3a: (TS23, RNA in situ) PMID:21267068
- Xpo1 (exportin 1): (TS22, RNA in situ) PMID:14681479
- Xpr1: (TS23, RNA in situ) PMID:21267068
- Xylt2: (TS22, RNA in situ) PMID:14681479; (TS23, RNA in situ) PMID:21267068
- Yaf2: (TS23, RNA in situ) PMID:21267068; (TS19, RNA in situ) PMID:14557078
- Yars1: (TS22, RNA in situ) PMID:14681479
- Ybey (ybeY metallopeptidase): (TS17, RNA in situ) PMID:12466854
- Ybx1: (TS21, immunohistochemistry) PMID:17082189; (TS21, RNA in situ) PMID:17082189
- Ywhab: (TS23, RNA in situ) PMID:21267068
- Ywhae: (TS20, RNA in situ) PMID:7750640; (TS23, RNA in situ) PMID:7750640; 1 more
- Ywhag: (TS22, RNA in situ) PMID:14681479
- Ywhah: (TS23, RNA in situ) PMID:21267068; (TS22, RNA in situ) PMID:14681479; 2 more
- Zbed6: (TS23, RNA in situ) PMID:21267068
- Zbtb16 (zinc finger and BTB domain containing 16): (TS22, RNA in situ) PMID:14681479
- Zbtb18: (TS15, RNA in situ) PMID:20059953; (TS19, RNA in situ) PMID:20059953; 1 more
- Zbtb20: (TS28, western) PMID:25369838; (TS22, immunohistochemistry) PMID:25369838; 7 more
- Zbtb35: (TS23, RNA in situ) PMID:21267068
- Zbtb6: (TS21, RNA in situ) PMID:15618518; (TS27, RNA in situ) PMID:15618518
- Zbtb7a: (TS21, RNA in situ) PMID:15618518; (TS27, RNA in situ) PMID:15618518
- Zc2hc1a: (TS23, RNA in situ) PMID:21267068
- Zc4h2: (TS23, RNA in situ) PMID:21267068
- Zcchc14: (TS21, RNA in situ) PMID:15618518
- Zcchc18 (zinc finger, CCHC domain containing 18): (TS23, RNA in situ) PMID:15939374; (TS23, RNA in situ) PMID:21267068
- Zcchc7: (TS23, RNA in situ) PMID:21267068
- Zdhhc2: (TS23, RNA in situ) PMID:21267068
- Zdhhc8: (TS23, RNA in situ) PMID:21267068
- Zeb1: (TS17, knock-in reporter) PMID:42121129; (TS17, knock-in reporter) PMID:16598713; 5 more
- Zeb2: (TS24, RNA in situ) PMID:15006694; (TS15, RNA in situ) PMID:20059953; 6 more
- Zfand5 (zinc finger, AN1-type domain 5): (TS22, RNA in situ) PMID:14681479
- Zfat (zinc finger and AT hook domain containing): (TS23, RNA in situ) PMID:21267068
- Zfhx3: (TS27, RNA in situ) PMID:15618518; (TS21, RNA in situ) PMID:15618518; 1 more
- Zfhx4: (TS21, RNA in situ) PMID:15618518
- Zfp14: (TS23, RNA in situ) PMID:21267068
- Zfp2: (TS23, RNA in situ) PMID:21267068
- Zfp219 (zinc finger protein 219): (TS19, RNA in situ) PMID:20059953; (TS17, RNA in situ) PMID:20059953; 1 more
- Zfp24: (TS20, RNA in situ) PMID:18096443; (TS19, RNA in situ) PMID:18096443; 4 more
- Zfp276: (TS27, RNA in situ) PMID:15618518; (TS19, RNA in situ) PMID:20059953; 3 more
- Zfp280c: (TS23, RNA in situ) PMID:21267068
- Zfp280d: (TS23, RNA in situ) PMID:21267068
- Zfp326: (TS21, RNA in situ) PMID:15618518; (TS19, RNA in situ) PMID:10798446
- Zfp358: (TS21, RNA in situ) PMID:15618518; (TS22, RNA in situ) PMID:14681479
- Zfp39: (TS21, RNA in situ) PMID:15618518
- Zfp423: (TS22, RNA in situ) PMID:14681479; (TS22, RNA in situ) PMID:17953485
- Zfp459: (TS23, RNA in situ) PMID:21267068
- Zfp46: (TS23, RNA in situ) PMID:21267068
- Zfp462: (TS17, RNA in situ) PMID:17207666; (TS19, RNA in situ) PMID:17207666; 1 more
- Zfp521: (TS27, RNA in situ) PMID:15618518
- Zfp524: (TS21, RNA in situ) PMID:15618518
- Zfp536 (zinc finger protein 536): (TS21, RNA in situ) PMID:15618518; (TS19, RNA in situ) PMID:19398580; 3 more
- Zfp57: (TS21, RNA in situ) PMID:15618518; (TS23, RNA in situ) PMID:21267068
- Zfp60: (TS23, RNA in situ) PMID:21267068
- Zfp62: (TS27, RNA in situ) PMID:15618518; (TS21, RNA in situ) PMID:15618518
- Zfp629: (TS23, RNA in situ) PMID:21267068
- Zfp638 (zinc finger protein 638): (TS21, RNA in situ) PMID:15618518
- Zfp647: (TS23, RNA in situ) PMID:21267068
- Zfp655: (TS22, RNA in situ) PMID:14681479
- Zfp663: (TS23, RNA in situ) PMID:21267068
- Zfp664: (TS23, RNA in situ) PMID:21267068
- Zfp7: (TS23, RNA in situ) PMID:21267068
- Zfp750: (TS23, RNA in situ) PMID:21267068
- Zfp763: (TS23, RNA in situ) PMID:21267068
- Zfp773: (TS21, RNA in situ) PMID:15618518; (TS27, RNA in situ) PMID:15618518
- Zfp788: (TS22, RNA in situ) PMID:14681479
- Zfp804a: (TS23, RNA in situ) PMID:21267068
- Zfp821: (TS21, RNA in situ) PMID:15618518
- Zfp862-ps: (TS27, RNA in situ) PMID:15618518
- Zfp870 (zinc finger protein 870): (TS23, RNA in situ) PMID:21267068
- Zfp91: (TS21, RNA in situ) PMID:15618518
- Zfp954: (TS23, RNA in situ) PMID:21267068
- Zfp972: (TS23, RNA in situ) PMID:21267068
- Zfpm2: (TS19, RNA in situ) PMID:9927674
- Zfr (zinc finger RNA binding protein): (TS23, RNA in situ) PMID:21267068
- Zfyve27: (TS23, RNA in situ) PMID:21267068
- Zgpat: (TS23, RNA in situ) PMID:21267068
- Zhx3: (TS22, RNA in situ) PMID:14681479; (TS23, RNA in situ) PMID:21267068
- Zic1: (TS20, RNA in situ) PMID:19243017
- Zik1: (TS21, RNA in situ) PMID:15618518
- Zkscan1: (TS23, RNA in situ) PMID:21267068
- Zkscan5 (zinc finger with KRAB and SCAN domains 5): (TS21, RNA in situ) PMID:15618518
- Zmat2: (TS21, RNA in situ) PMID:15618518
- Zmat4: (TS23, RNA in situ) PMID:21267068
- Zmiz2: (TS21, RNA in situ) PMID:15618518; (TS23, RNA in situ) PMID:21267068
- Zmym3: (TS23, RNA in situ) PMID:21267068
- Zmym4: (TS24, RNA in situ) PMID:15226823
- Znrd2: (TS24, RNA in situ) PMID:10512749
- Zrsr2-ps1: (TS23, RNA in situ) PMID:21267068
- Zscan10: (TS20, RNA in situ) PMID:25111779
- Zscan20: (TS23, RNA in situ) PMID:21267068
- Zscan21: (TS21, RNA in situ) PMID:15618518
- Zswim4: (TS17, RNA in situ) PMID:20059953
- Zwint: (TS23, RNA in situ) PMID:21267068
- Zyx (zyxin): (TS27, RNA in situ) PMID:15618518

Further genes annotated to more specific terms (41):
Abhd11 Ankmy2 Arpp21 Cabp4 Cenpo Cep68 Cflar Dbr1 Dcun1d5 Ehd3 Fchsd2 Hpse Hpse2 Ifi44l Ipo13 Kri1 Lad1 Lin28b Lrrc42 Mapk1ip1 Med25 Mmgt1 Mprip Mrps30 Msh2
Nipal3 Nxt1 Pja2 Prkar1a Prmt1 Reps1 Rheb Riox2 Rmp64 Rps6ka1 Sergef Snap91 Taf13 Utp4 Zfp184 Zfp772
